microRNA set: UCAAGUA
Species: Sus scrofa
Database: miEAA, miRBase Seed family mature

microRNAs (2):
- ssc-miR-26a
- ssc-miR-26b-5p
